regulation of respiratory system process (GO:0044065)
Homo sapiens, miEAA, GO Annotations indirect mature

microRNAs (31):
hsa-miR-122-3p hsa-miR-1224-3p hsa-miR-1236-3p hsa-miR-1976 hsa-miR-2276-5p hsa-miR-3115 hsa-miR-3157-5p hsa-miR-3667-3p hsa-miR-370-3p hsa-miR-3977 hsa-miR-4278 hsa-miR-4279 hsa-miR-4323 hsa-miR-4758-3p hsa-miR-484 hsa-miR-615-3p hsa-miR-634 hsa-miR-642a-5p hsa-miR-6734-3p hsa-miR-6778-3p hsa-miR-6780a-3p hsa-miR-6789-5p hsa-miR-6793-3p hsa-miR-6824-5p hsa-miR-6868-3p
hsa-miR-6881-3p hsa-miR-6892-3p hsa-miR-6893-3p hsa-miR-7111-3p hsa-miR-769-5p hsa-miR-877-3p
